Organism: Homo sapiens
Source: Enrichr library Rummagene kinases
Set type: gene sets mined from supplementary tables of open-access papers
Resource: https://rummagene.com/

Genes (1070):
SORT1, EEF2, TAOK1, GNAO1, GDI1, PCNA, PFDN2, WDR1, EIF3F, COPB2, RUVBL1, CPE, USP5, ILK, CPD, EIF3L, ALDH7A1, RPL5, AKR7A2, GJA1, SLC6A8, RALY, NUP43, RTCB, RAB6D,
EEF1G, RPS23, CD151, PLXNA1, CALR, TPT1P8, DIP2B, NTPCR, DDX39B, FABP5, IGSF8, ARL3, RAB5C, RAB2A, EHD4, IGF2R, SRI, DYNC1H1, VPS35, PSMD13, SLC38A1, FAHD2B, ARL8B, FN1, EXTL2,
NHERF1, NAA50, BROX, STX4, NEDD8, EIF3H, TMED10, ACP1, ADAM10, HSPG2, NME1, RPLP0, EIF2S1, RAB1A, YES1, SF3B6, MCAM, RP2, YBX1, PSMD14, PSMA4, SLC39A14, VAMP8, PRKAG1, SYNGR2,
RBP4, KRT1, HSPA2, PIN1, RCC2, H3-5, APRT, CDK1, BAG6, HBB, CSE1L, KCTD12, HINT3, KPNA2, MYDGF, RHOG, SRP68, CLTC, GOT1, NOTCH2, ITGA2, INSR, CSNK2A1, MCM2, RAC1,
TXN, ACLY, ACAT2, SNX12, DCTN3, RPS18, ANXA2P2, CLEC3B, COPS6, AKR1A1, VPS29, CDC37, RARS1, SLC39A10, CD63, VPS4B, PPP2R2A, CADM1, CTNND1, LRATD2, RPL30, RAB5A, STOM, MARK2, VPS26A,
RAB10, SET, EIF5, ITGA5, HSPA9, MRI1, DDX17, PPID, RPS5, RAB7A, SCAMP3, HMGCS1, GJC1, UCHL3, PPP1CC, DARS1, NMT1, SLC1A4, PARP1, HEBP1, THBS1, KARS1, TNPO1, RACK1, AAMDC,
VAT1, LAMP2, UBA1, PSMC1, AHNAK, XRCC5, XPO1, ARF4, NME2, RRAS, SUPT16H, LAMC1, PCDH7, SMPDL3B, DDAH2, NANS, PRKAR2A, SNTB2, KRT6A, STRAP, ITGA4, GLA, LAMP1, PCBD1, DRG2,
DHX15, FAM234A, DDB1, ADGRL2, A2M, PCLO, TENM3, PPA1, ANXA1, ALDH9A1, LYN, ANXA2, MAPRE1, SLC2A1, ITGA6, RPS19, AHSA1, FKBP4, GPC4, G6PD, HINT1, UBE2K, PCBP1, UCHL1, RPS12,
IFITM1, RAB14, HBD, TARS1, PSMA3, HSPH1, PTK7, ITIH2, PPIL1, ATP2B1, AKAP12, GSTM3, SEC22B, SCAMP2, ZC3HAV1, CD2AP, HSPA4, PSMC4, KRT6B, EPHA7, NUDC, RAP2B, ANP32B, TRIP13, KPNB1,
TARDBP, EPHA2, SHISA2, RDX, ENO1, GNB1, DCXR, SLC12A2, VAMP7, IGF1R, BTN2A2, DHX9, RAB34, ALDOC, RPL18A, IPO5, MYO1B, PRPF19, MYO1D, RPL9, JUP, EIF3G, PKP2, SMC1A, PPP2CA,
GAPDH, POLR2G, NF2, GPC1, CSRP2, STXBP3, RPS27, ARL1, UBB, ADH5, TALDO1, SOD1, LAMA5, HSPA4L, PACSIN3, VDAC2, HSP90AA4P, VPS25, TNC, CCT4, HNRNPCL1, RACGAP1, PTGFRN, RHOB, SETSIP,
AKR7A3, NAA15, UROD, CLIC4, BOLA2B, CLIC1, APOB, VTN, EIF3CL, GALM, SLK, ARPC2, RPL35A, GNAI3, PDZD11, VAMP2, DDAH1, NAP1L1, AP2B1, PSMA7, HSP90B2P, TOM1L1, MAT2A, PARK7, EIF2S3B,
RPL27A, CDC42, PLS3, ENPP1, PRDX2, RRM1, NCS1, RAB8B, SLC39A6, DDX3X, DNM2, XPO7, ELOB, RAB22A, AP1M1, ARF3, IARS1, VCP, TFRC, PPAT, SLC29A1, POLR1C, RPS15A, CTNNB1, HACD3,
PSMB3, RPS2, TUBA1B, RPL7A, PIN4, UBE2M, FERMT2, PRKACA, NONO, EPRS1, ECE1, EFNB1, HSPA5, LRRC40, XPOT, NAMPT, RRAS2, RAB35, TKT, M6PR, EIF3B, RALB, UBE2N, RPL27, PPIB,
XRCC6, TCP1, SLC5A6, AP2A2, MSN, GNA13, ATP6V0D1, SEC11A, NRAS, BCCIP, MARCKSL1, CCT3, HSPA1B, CHMP4BP1, HSP90AA1, PPIA, PLXNB2, ACTN1, DNAJA2, PHGDH, LAMTOR1, RHEB, PSMD12, GNB2, HDAC2,
CCNY, GPI, MAPK3, HBA2, NPTN, AP1G1, PSMB4, ILF3, CAPZA1, APMAP, PSMD8, EEF1A1, IDE, SNRPE, GGCT, LYPLA1, SNURF, BASP1, ATIC, STX3, PRMT1, ATP5F1B, PHB1, DUSP3, TUBB4B,
ARHGDIA, UTRN, NCAM1, HYOU1, GNAI1, CNTN1, CAPZB, TOLLIP, PNP, TSPAN9, CAP1, TAGLN2, RAB18, RPL17, CTPS1, APEX1, RAB4A, ARL6, SLC44A2, LAMB1, RFC2, PSMD1, ANXA4, RAN, TMED9,
ATP5F1A, SDK2, YWHAG, DNAJC5, RPS20, SNRPN, RPS17, GNPDA1, CDK4, ITGA3, EGFR, CAND1, NACA, CANX, CPVL, MFGE8, SCRIB, ATP2B4, CMPK1, TSG101, EHD1, UBE2L3, CNNM3, LIN7C, RPS3A,
CSPG4, IPO4, NRP1, CHMP6, SERPINC1, INPP5A, RAD50, CORO1C, PSMB6, ALB, RPL10A, SLC6A15, SLC12A4, RPL14, KIF5B, MYG1, NDNF, COL6A1, HNRNPCL2, PTPRA, AFP, COPZ1, CPNE8, RECQL, PRDX1,
ACTN4, DDX5, GLO1, TUBB, CPNE3, ACTR2, CD81, RCC1, EPHB2, CUL2, ABCF1, PCBP2, SLC44A1, PLS1, NAA10, H3-3A, CD55, ATXN10, MACF1, RPL13, UCK2, CAD, ROCK1, UBL3, EIF4A3,
YWHAH, VPS36, RAB1C, CASK, EIF4G1, SNRPD1, ACSL4, VCL, ACTB, COPA, ITGB1, PLP2, NEDD4L, BLVRA, STK26, RPS25, ARL2, AARS1, ARRDC1, RPL8, MAP4K4, RAB6C, FUCA1, ARPC4, SCAMP1,
TOP1, PCMT1, DLG1, HNRNPM, SF3B1, STX6, RRM2, RPS4X, CST3, KRT16, UBE2NL, PSMD2, RNPEP, GOLGA7, EDIL3, YWHAB, VANGL1, RPN1, IGF2BP1, PGAM1, FLOT1, CYRIB, RPL13A, PDCD6, TSPAN6,
CSK, COPS5, PEBP1, VPS28, STIP1, PSMC5, CDC50A, ENPEP, HBA1, NCKAP1, SYPL1, LGALS3, H2AC19, RANBP1, RAB13, SBDS, COX4I1, KRAS, COPG1, TRAPPC3, MTHFD1, ELAVL1, MOB1A, IDH1, RAB23,
CACNA2D2, H2BC5, STX7, MITD1, RPLP0P6, SMC4, DTYMK, C3, PGLS, CNP, PAFAH1B3, PDCD5, PFAS, PTPA, RPL23, RPS3, TUBB6, COPS4, RNF103-CHMP3, EEF1A1P5, ACTA1, PA2G4, ARF5, PTP4A1, ILF2,
LDHB, NCSTN, ITCH, EIF3M, COPB1, TUBB2B, FABP5P3, SLC16A1, DYNC1LI1, RPL7, RPS8, TXNDC17, CSNK2A3, AKR7L, SRC, LRRC57, ALDOA, UBE2L5, CCT6A, DNAJA1, FBLN1, FLNB, YWHAZ, OCLN, MYH10,
CD47, ATP6V1G1, EIF1AY, MCM5, ARPC1A, EPB41L3, PPP1CA, GDI2, GPS1, COL18A1, ITGA1, LANCL1, RAB38, NDRG1, VPS4A, ANXA3, LMAN1, NME2P1, PDCD6IP, SRP14, CD276, RPL22, PSMD6, PGK1, CPNE1,
GNB4, ATP1B3, RAP1B, SNRNP200, VAMP3, LRP1, DSTN, USO1, MAPK1, MCM3, GSN, GALK1, PGAM4, PI4KA, CARHSP1, EFR3A, RPL36, PYGB, IST1, PAFAH1B1, SULT1A1, CLDN6, COPS8, ADSL, MYL12A,
SYNGR1, PTGES3, FTL, PEF1, UMPS, SNRPA1, ATP6V0A1, HNRNPA1L2, AP2M1, RPS7, PHB2, RALA, LMAN2, PITPNB, RPL4, TPT1, WARS1, FASN, CBR1, CD9, SNX3, POLR2H, CHMP2B, NID2, GSTP1,
GSK3B, ITGAV, MCM7, MOV10, AASDHPPT, IQGAP1, F5, RAB6A, NUCLEOLIN, PDCD10, CYFIP1, ABCE1, RSU1, RAC3, CCT8, PACSIN2, CACYBP, DLG3, EEF1D, PSMD3, PSMD11, CRYZ, CKB, USP9X, KYAT3,
UNC45A, LNPEP, CCT2, CAPZA2, RAB39A, ATP6V1A, PRDX6, F11R, MYL12B, EIF2S3, CDK5, MAT2B, GLIPR2, CFL1, GABARAPL2, IFITM3, ACOT7, EEF1B2, KIF23, ESD, AKR1B1, BPNT1, AK1, KRT14, DDX1,
ACO1, RPS11, RPS6, EIF4H, PRKDC, YKT6, PFKP, CDKN2A, FLNA, LAMA4, TRIM28, PSMB1, HNRNPCL4, SRSF7, HSPE1, KRT17, ATP1B1, CNDP2, MARCKS, FARSB, STX2, H2AZ2, RPS9, RAP1A, GANAB,
P4HB, DBI, PRPSAP2, MYL6, CTNNA1, PSMC6, OTUB1, FAM171A2, SLC1A5, RPLP2, AP2A1, MBTPS1, MCM6, MACROH2A1, PSMC3, GIPC1, PRMT5, IMPDH2, CHMP4B, RPSA2, EIF3C, ACTR1A, MPZL1, PMVK, SULT1A4,
ATP7A, STMN1, KRT5, PSAT1, SRP72, TPI1, CCT5, TBCA, MEAK7, AIMP1, MYH9, SH3GL1, PSMB2, BAG5, TTLL12, ARF6, SNAP29, BUB3, PROCR, MSH2, PGD, EZR, NUDT5, DRG1, RUVBL2,
PTPRF, LANCL2, HNRNPA2B1, EIF5AL1, CALM1, ABI1, EIF3A, KRT10, SNRPD2, NME1-NME2, RAB9A, DDTL, GNAQ, PSME3, CEP55, MYO1C, IRS4, GNAI2, VDAC1, MVB12B, PAM, RPL31, VTA1, FMNL2, PSMC2,
SNX6, RPS16, PVR, KRT6C, H2AC18, TLN1, NUBP2, SUB1, ADD1, COTL1, RAB1B, NPEPPS, FAHD2A, RANGAP1, CCT7, ANXA11, RPSA, AIDA, KIAA0319L, ANXA6, PEPD, PLSCR3, RAP1BL, ATP5PO, ELP3,
ITIH3, PABPC1, H1-3, SND1, RPL21, RPS26, BZW1, VCAN, ASNS, NECTIN2, CXADR, DIRAS1, CAB39, WDR77, VPS37B, ACTR3, ANXA7, AHSG, HSP90AB1, HSP90B1, CHMP3, RNH1, GMPPB, RPS13, RAB21,
PRDX5, PKM, STX12, FSCN1, RPL15, BTN2A3P, PFN1, KRT9, RFC4, SHMT1, DNAJB1, GART, CMTM6, GPM6A, TPM3, SLC7A5, EIF5A, CSTB, PDIA4, CDH2, RPS26P11, PSMA1, FLOT2, ATP1A1, PSMD7,
WDR18, ALCAM, YWHAQ, EIF3I, CYSTM1, PSMB5, IPO7, ATP11C, MAGOHB, SF3B3, F2, CHORDC1, TSPAN14, LLGL1, PRPS1, AHCY, CSNK1A1, RPL12, CSNK1G3, ABHD14B, EFTUD2, FDPS, HSPA8, CSNK2A2, BOLA2,
MDH1, EIF4A1, DNAJC7, PGM1, BTN2A1, SAR1B, SERPINB6, LAMA1, SLC7A1, C4B, RPL24, KRT2, EIF1AX, SNRNP40, HNRNPC, TOP2A, LTF, SULT1A2, SDCBP, CD59, EPB41, C4B_2, SNRPD3, BLMH, GNG12,
SMAD1, PRKCSH, B4GAT1, ANXA5, HNRNPA1L3, RPS14, IGSF3, YWHAE, NAPA, HPRT1, JAM3, RPL11, GNAS, SRM, SLC3A2, UGP2, PSMA6, SNX2, PSMD10, CDK2, HSP90AB3P, GNA11, AFDN, HNRNPA1, ETF1,
CBFB, RAB11A, LGALS3BP, LSR, HSPBP1, PAICS, PYCR3, SH3BGRL, CLU, RPA1, GRB2, TUBB3, VARS1, PYGL, SMC2, BSG, RHOA, YARS1, EIF2B2, PPP2R1A, ERLIN2, EEF1E1, RBMX, HEXB, NSF,
HNRNPU, VIM, HNRNPK, MAP2K1, PDIA6, NOP2, APOE, RPL6, CHMP1A, RPL18, PRDX4, DSG2, PSMA5, SULT1A3, CHMP2A, GLRX3, MBLAC2, GSR, EPB41L2, DCTPP1, CACNA2D1, NID1, C4A, AP1B1, DDT,
FBL, LDHA, HNRNPD, PDIA3, RBBP7, WDR6, PABPC3, GSTO1, RPS10, RAP2C, ISOC1, POLR2B, ATP6AP2, SNAP23, EIF2B1, OLA1, EIF3E, BAG2, HSPD1, RPL3

Set: PMC8409086-JEV2-10-e12138-s003.xlsx-HEK scUCF-Unnamed 3 EPHA3
Study: PMC8409086
